Organism: Arabidopsis thaliana
Source: Gene Ontology annotations
Aspect: biological process
Evidence codes: IBA biological aspect of ancestor; IMP mutant phenotype

Genes annotated directly (2):
- AT5G26760 (RNA polymerase II subunit B1 CTD phosphatase RPAP2-like protein): involved in, IBA
- SRD2: acts upstream of or within, IMP PMID:16098103 | involved in, IMP PMID:16098103

Further genes annotated to more specific terms (2):
- MYB4R1 (myb domain protein 4r1)
- NRPC2 (nuclear RNA polymerase C2)

GO term: snRNA transcription
The synthesis of small nuclear RNA (snRNA) from a DNA template.
Identifier: GO:0009301
Parent terms: is a DNA-templated transcription; is a snRNA metabolic process
Child terms with annotated genes: snRNA transcription by RNA polymerase II (2); snRNA transcription by RNA polymerase III (3)
